Organism: Homo sapiens
Source: UniBind robust binding sites (part 2 of 4)
Method: ChIP-seq peaks with a well-placed motif match, within 1000 bases of a transcription start site; from most of the collection's experiments

Genes with a site, most supported first, continued:
PRKG2, RPL7AP26, AC073840.1, MIR4451, MAPK10, HSD17B11, PKD2, ENSG00000249934, RNU6-907P, GPRIN3, RNA5SP164, ENSG00000249599, ENSG00000249055, ADH1A, ADH1C, EMCN, ENSG00000251636, ENSG00000286124, RNU6-462P, NFKB1, ENSG00000276992, ARHGEF38-IT1, EGF, RN7SL275P, RNF14P2,
RNU6-205P, ZGRF1, ENSG00000196656, ENSG00000178636, LINC01365, BLTP1, LINC01091, PABPC4L, LINC00613, ENSG00000251492, RAB33B-AS1, CLGN, LSM6, MIR548G, RNU7-197P, AC108156.1, LRBA, ENSG00000183432, SH3D19, FBXW7, AC023424.3, TMEM154, MTND4P8, ENSG00000249127, RAPGEF2,
AC021134.2, LOC100288073, SMIM31, SCGB1D5P, DDX60L, ENSG00000229204, LOC124900810, MIR6082, GALNTL6, GALNT7, GALNT7-DT, MIR4276, ENSG00000201931, CLDN24, KLKB1, F11, TRIML2, ENSG00000248949, CFAP90, AC012640.1, ENSG00000244361, DNAH5, ENSG00000250448, BASP1, BASP1-AS1,
RPL32P14, AC140168.1, ENSG00000248286, ENSG00000249359, AC114930.1, ENSG00000245662, AC099499.2, AC113347.4, RNU6-738P, RNU6-909P, RPL19P11, RNU6-363P, RPL5P14, SUB1, NPR3, LOC124900957, SLC1A3, C9, CFAP53P1, LOC124900196, SNORD72, ENSG00000240281, ENSG00000250711, C5orf34, PAIP1,
EMB, NDUFS4, RNU6-272P, GZMA, DHX29, ENSG00000279883, SLC38A9, IL31RA, AC008937.3, GAPT, LINC02108, ENSG00000276214, NDUFB4P2, PART1, ENSG00000273701, SMIM15, ENSG00000251279, KIF2A, DIMT1, IPO11, NLN, SGTB, PIK3R1, LOC124900198, RPL7P22,
LINC02230, LINC02122, ENSG00000288883, ENSG00000248942, LINC01333, LINC01331, ENC1, F2RL2, ENSG00000214890, HOMER1, LOC124901013, THBS4-AS1, ENSG00000251675, LOC124900204, SPZ1, ENSG00000251495, RN7SL378P, ENSG00000251374, AC016550.2, RN7SKP34, RN7SL629P, TMEM161B, TMEM161B-DT, MEF2C, AC099554.1,
ENSG00000249514, ENSG00000250049, AC026780.1, AC026780.2, RNU6-308P, CAST, ENSG00000227836, LIX1, AC122697.1, AC010406.1, NUDT12, AC024587.2, USP7P1, RN7SKP122, RACK1P1, FER, AC091917.2, AC091917.1, ENSG00000271849, HMGN1P14, ENSG00000248350, SRP19, ENSG00000249947, RN7SKP89, ENSG00000248295,
SEMA6A, SEMA6A-AS1, SEMA6A-AS2, LOC124901051, LINC02215, PRR16, ZNF474, ENSG00000247311, SNX2, SNX24, PPIC, CEP120, AC109471.1, ENSG00000249950, LINC02039, SPMIP10, MEGF10-DT, CTXN3, HSPA8P4, LYRM7, ENSG00000235775, MIR3936, SLC22A5, MIR3936HG, IL4,
RPS13P6, SAR1B, PITX1-AS1, AC002428.2, AC002428.1, TRPC7, AC106791.2, ENSG00000287067, SNORA74D, AC113361.1, LOC124901194, HARS2, HARS1, PCDHA13, PCDHGB1, AC005618.3, PCDHGA6, ENSG00000254099, FGF1, ARHGAP26, MIR5197, ENSG00000285605, SCGB3A2, AC011352.1, AC011352.3,
FBXO38, AC116312.1, ENSG00000275871, MIR143, LOC124901221, SLC36A1, RN7SKP232, ATOX1, LARP1, RPL21P57, MRPL22, CYFIP2, ENSG00000253653, AC008703.1, CCNJL, MIR146A, CCNG1, LSM1P2, AC008662.1, ENSG00000253512, SH3PXD2B, CPEB4, LINC01411, ENSG00000274813, RUFY1,
ENSG00000243664, DUSP22, ENSG00000287265, AL512308.1, GMDS, GMDS-DT, AL031768.2, WRNIP1, ENSG00000232999, RPS25P7, PRP4K, AL138831.1, ENSG00000279368, AL158817.1, ENSG00000203498, CAGE1, LOC105374910, SMIM13, PHACTR1, CD83, AL353152.1, ENSG00000289863, ENSG00000278102, SOX4, ENSG00000289368,
CMAHP, SLC17A4, BTN3A2, BTN3A3, ENSG00000290055, GUSBP2, LINC00240, ENSG00000220758, ZSCAN16, ENSG00000231162, LINC00533, LINC01623, TMEM183AP1, OR2H2, PPP1R11, HCG20, POU5F1, HSPA1B, ENSG00000289829, SNORD52, SNHG32, BRD2, HLA-DPB1, RPL35AP4, MLN,
ENSG00000233183, RPL7P25, TAF11, FANCE, RN7SL502P, ENSG00000204110, ZFAND3-DT, ENSG00000231150, OARD1, TREML3P, ENSG00000218809, ENSG00000219222, TJAP1, RCAN2, PLA2G7, ADGRF1, CRISP3, AL359458.1, ENSG00000237674, GSTA3, LOC128092246, AL512347.1, ENSG00000146147, RNU6-626P, ENSG00000289911,
ADGRB3, RNU7-48P, SMAP1, LINC00472, MIR30C2, RIMS1, KHDC1, EEF1A1, COX7A2, SENP6, LOC100419073, IBTK, RNU6-444P, RPL5P19, LOC124901507, RN7SL797P, AL033379.1, MIR2113HG, MIR2113, ENSG00000216378, ENSG00000218173, AL357315.1, POPDC1, PREP, ENSG00000200198,
RNU6-344P, RNU6-117P, ENSG00000289433, SESN1, CCDC162P, ENSG00000217041, FCF1P5, ENSG00000226440, ENSG00000281613, MROCKI, ENSG00000228624, ENSG00000287933, CALHM4, ENSG00000225549, MIR548B, ENSG00000218180, LOC100129422, PKIB, ENSG00000285691, NCOA7, MIR588, RNU6-200P, ENSG00000219284, ENSG00000281248, THEMIS,
MED23, ENPP3, RNU4-18P, ENSG00000200895, ENSG00000219532, CCNG1P1, VNN3P, TARID, RN7SL408P, AL023693.1, RN7SKP299, LOC124900226, IFNGR1, ENSG00000230533, LOC102723690, FILNC1, ENSG00000234147, ENSG00000275138, TUBB8P2, PEX3, ADAT2, ENSG00000217195, ENSG00000220739, ENSG00000289850, RNA5SP222,
STXBP5-AS1, FABP12P1, LOC124901526, LATS1, LOC645967, LOC124901527, ENSG00000213089, ENSG00000213087, DCPH1, RMND1, ESR1, LINC02840, TFB1M, TMEM242, SRP72P2, TAGAP-AS1, AIRN, LPAL2, PLG, MAP3K4, PACRG-AS1, ENSG00000288584, AL590302.1, ENSG00000235008, RPS6KA2,
ENSG00000291286, TTLL2, LINC02538, LINC02487, ENSG00000279810, THBS2, BX322234.2, ERMARD, DYNLT2, LINC00574, LINC00242, ENSG00000288829, PSMB1, TBP, RPL22P16, RADIL, FBXL18, ICA1, LOC100419641, RPL6P21, ENSG00000225816, AGR2, LOC100131425, LINC02889, ENSG00000223838,
AC002480.2, CCDC126, LOC124901858, ENSG00000234922, MIR148A, AC010719.1, HOTAIRM1, ENSG00000274396, ENSG00000274864, ENSG00000276771, ENSG00000277694, HOXA-AS3, HOXA11-AS, ENSG00000276496, ENSG00000277966, ENSG00000278592, ENSG00000233830, TAX1BP1, ENSG00000196295, AC005154.3, ENSG00000281039, LSM5, RNU6-438P, AC083864.1, ENSG00000228770,
YAE1-DT, YAE1, GLI3, AC005537.1, RNU6-575P, MRPS24, POLD2, ENSG00000290107, LINC03209, TTC4P1, AC004870.4, LINC02902, VWC2, RNU1-14P, VOPP1, SNORA15, PHKG1, ENSG00000230639, SNORA15B-2, LINC00174, CT66, RN7SL377P, FKBP6, TRIM50, RNU6-1080P,
FKBP6P2, TRIM73, HIP1, ENSG00000227038, FGL2, ENSG00000237620, CD36, ENSG00000223514, RNA5SP235, SEMA3E, ENSG00000233073, SRI, AC002069.2, COX6A1P7, ENSG00000105793, ENSG00000280440, MTERF1, LOC112267986, AC000065.1, SAMD9, RNU6-1328P, AC005021.1, ENSG00000277124, ENSG00000231764, CYP3A43,
AC073842.1, RPL7P60, SPDYE3, ENSG00000278683, CUX1, LOC105375440, AC004492.1, ENSG00000226965, AC073326.2, IMMP2L, DOCK4, IFRD1, LOC128031837, ENSG00000288640, ENSG00000287829, ENSG00000237974, AC004875.1, FEZF1, FEZF1-AS1, AC073323.1, LOC100422325, ENSG00000272601, ENSG00000288881, MIR29B1, AC009365.4,
ENSG00000235967, ENSG00000226205, AKR1B15, CALD1, AC083870.1, LOC124900246, LUC7L2, FMC1, FMC1-LUC7L2, RN7SL771P, TRBV4-2, TRBV10-2, TRBV11-2, TRBV11-3, AC245427.2, TMEM139, CASP2, ENSG00000231840, OR2F1, NOBOX, ENSG00000274127, AC006974.1, ENSG00000286171, RNY1, GHET1,
LOC101928733, EIF2AP1, EIF2AP2, GIMAP2, ENSG00000289470, ABCB8, GALNT11, ENSG00000214003, CNPY1, RPS27AP12, ENSG00000236018, DLGAP2, CLN8, CLN8-AS1, KBTBD11-OT1, ARHGEF10, ANGPT2, FAM66B, ENSG00000253893, CLDN23, ENSG00000248538, PINX1, ENSG00000254507, DEFB109D, RPS3AP34,
ENSG00000254917, MIR3926-1, MIR3926-2, DLC1, MTUS1, PCM1, NAT1, ENSG00000278886, CSGALNACT1, TNFRSF10D, CHMP7, AC023202.1, ADAM7-AS2, SDAD1P1, ELP3, ENSG00000253567, FBXO16, ENSG00000290005, AC108449.2, DUSP4, ENSG00000285601, HIKESHIP3, LOC124902062, AC137579.2, GOT1L1,
ASH2L, RNU6-988P, TCIM, AP3M2, ENSG00000254131, ENSG00000254673, ENSG00000254198, LOC105375814, PRKDC, ENSG00000253654, AC013701.2, ST18-AS3, LINC02984, ATP6V1H, LYPLA1, ENSG00000236814, LOC105375851, ENSG00000253821, AC027698.1, CYP7A1, ENSG00000253723, AC068389.1, AC022182.1, ASPH, ARMC1,
RNU6-1324P, NDUFS5P6, C8orf34, SULF1, MSC-AS1, LOC101926908, STAU2-AS1, ELOC, TMEM70, RPS3AP32, CRISPLD1, ZFHX4, PKIA, LOC101927040, LOC124901966, RNU2-71P, RN7SL107P, AC022778.1, SLC10A5, ENSG00000280193, SNX16, LINC02235, LOC101927141, E2F5, AC011773.1,
ENSG00000260493, LINC02849, RMDN1, CPNE3, IARS2P1, PIP4P2, TRIQK, AC016885.1, CIBAR1-DT, RPL34P18, RPL6P23, INTS8, ENSG00000271349, SDC2, RNU6-914P, AP003355.2, SNORD77B, RPS20P23, AP001330.4, LINC02844, ENSG00000236939, RNU6-1011P, ENSG00000254644, ENSG00000253676, AC087620.1,
EIF3E, AC022634.2, SYBU, MED30, ENSG00000253819, ENSG00000243498, RNU6-628P, ZHX1-C8orf76, LOC392266, ATAD2, KLHL38, ENSG00000253227, TMEM65, NSMCE2, AC024681.2, ENSG00000253438, PCAT2, MYC, CASC11, RN7SKP226, PHF20L1, AC103764.1, LINC02055, PTK2, ZNF623,
RPL12P25, SMARCA2, SPATA6L, ENSG00000237553, AL136980.1, BRD10, MIR4665, RPS3AP54, AL513412.1, LURAP1L-AS1, AL161449.2, NFIB, CDCA4P1, CER1, LINC03041, MIR4474, SNORA30B, MIR31HG, IFNWP19, AL157937.1, AL357614.1, RIGI, SNORD121A, ENSG00000226801, ENSG00000228352,
RNA5SP282, SYF2P2, TMEM8B, OR13C6P, CLTA, RNU4-53P, ENSG00000187988, TOMM5, ENSG00000256966, ENSG00000234680, ENSG00000276039, PABIR1, ENSG00000288771, FXN, ENSG00000285130, TRPM3, ENSG00000289163, AL137018.1, NMRK1, PCA3, ENSG00000228248, RNU6-1303P, RPL21P84, CEP78, ENSG00000289440,
TLE4, AL162726.1, FRMD3, SLC28A3, ISCA1, LOC100420576, ENSG00000234460, ENSG00000290883, ENSG00000238110, ENSG00000229288, AL390791.1, DIRAS2, LOC105379829, ENSG00000229694, AL158071.4, ENSG00000200570, ENSG00000227666, ENSG00000286850, AOPEP, AL161729.4, RNU2-46P, ENSG00000235494, TDRD7, AL512590.3, XPA,
STX17, ENSG00000255145, ENSG00000286536, MIR8081, ENSG00000228143, RAD23B, RNU6-492P, RPL31P43, ENSG00000230030, ELP1, PALM2AKAP2-AS1, RNU6-1039P, SHOC1, RN7SL57P, RN7SL430P, HSPE1P28, SLC31A2, RGS3, ENSG00000230284, TNFSF15, ENSG00000233516, ENSG00000225960, CNTRL, RAB14, OR1L6,
ENSG00000261094, AC006450.2, AL589923.1, AL161908.2, GARNL3, SLC25A25, LINC01503, ENSG00000288924, AL157938.2, AL669970.2, AL390778.2, AL807752.2, NRARP, PLCXD1, TBL1X, HMGN1P33, FAM9CP1, MRPL35P4, RAB9A, BMX, ACE2, RN7SL658P, RAI2, PPEF1, PTP4A1P5,
ENSG00000225384, AL121578.3, FTSJ1, CCNB3, KDM5C, SPIN2B, AL022157.1, DGAT2L6, RNA5SP507, MED12, GJB1, ATRX, DRP2, GPRASP3, Z93943.1, VSIG1, GUCY2F, GNG5B, RNA5SP512, ENSG00000220541, WDR44, KIAA1210, ENSG00000214992, ENSG00000237331, RNU6-122P,
ENSG00000225689, ENSG00000225046, Z82195.3, FHL1, RNU6-985P, UBL4A, LINC00278, ENSG00000234529, LINC01409, ENSG00000288531, FAM41C, AL645608.2, ISG15, AL645608.1, RN7SL657P, LINC01777, AL355602.1, KCNAB2, Z98884.2, UTS2, ENSG00000232912, RERE, AL357552.2, ENSG00000290109, LOC124900441,
H6PD, SPSB1, PIK3CD, CTNNBIP1-AS1, CTNNBIP1, ENSG00000264881, AL139424.2, CORT, MTOR, RNU5E-1, AL021155.5, MFN2, AL096840.2, PRAMEF12, PRAMEF11, RNU6-771P, ENSG00000289380, CASP9, SCARNA21B, RSC1A1, ENSG00000270620, AL590644.1, MIR6084, RNU7-200P, MIR1256,
ALPL, ENSG00000231978, CDC42, C1QA, ENSG00000289692, EPHB2, HNRNPR, PITHD1, GRHL3, RNU6-1208P, ENSG00000261349, TMEM50A, STMN1, PDIK1L, RN7SL679P, LOC124904769, ENSG00000289554, GPATCH3, NR0B2, ENSG00000243659, SCARNA1, ATP5IF1, ENSG00000290123, AL009181.1, EPB41,
ENSG00000277916, MECR, ENSG00000289710, ENSG00000229447, SNRNP40, ZCCHC17, RNU6-40P, LDC1P, ENSG00000235790, TXLNA, ZBTB8A, RBBP4, TSLIG1, S100PBP, YARS1, CSMD2-AS1, RNA5SP42, MIR552, TMEM35B, ENSG00000284773, LOC124904027, MEAF6, ENSG00000286552, LINC01343, RNU6-753P,
RRAGC, RRAGC-DT, AL442071.1, ENSG00000225333, RNU6-1237P, SMAP2, ZFP69B, ZFP69B-DT, NFYC, CCDC30, RNU6-880P, CDC20, CDC20-DT, ENSG00000229431, LOC124904721, ENSG00000224751, LOC107984948, KRT8P47, RNU5F-1, MRPS17P1, ENSG00000281112, ENSG00000225447, TMEM69, RPL6P1, AL358075.1,
CYP4B1, CYP4A22, STIL, ENSG00000271355, RNU6-723P, RNU4-61P, BEND5, ELAVL4-AS1, FAF1-AS1, TTC39A, RNU6-1281P, RN7SL290P, TXNDC12-AS1, TXNDC12, BTF3L4, AL591167.1, ENSG00000233664, ENSG00000266188, ENSG00000226147, ENSG00000236360, CZIB, CZIB-DT, ENSG00000288527, ENSG00000279049, TTC4,
MIR4422, MTCO2P34, LINC01753, AL390243.1, HNRNPA1P6, ENSG00000228121, ENSG00000237352, CYP2J2, TM2D1, ENSG00000236646, ANGPTL3, ALG6, ITGB3BP, ENSG00000116652, ROR1-AS1, ENSG00000185031, ENSG00000235804, LEPR, RNU4-88P, MIR3117, MIER1, SLC35D1, RNU4ATAC4P, AL033530.1, AL691520.1,
LINC02791, AL117353.1, RN7SL242P, LINC03102, ENSG00000233020, AL354949.1, AL513166.1, ENSG00000227016, LINC01360, ENSG00000223479, TNNI3K, ERICH3, SNORD45B, SNORD45A, RNA5SP20, RN7SL370P, DNAJB4, ENSG00000213561, MGC27382, ENSG00000227556, IFI44, ENSG00000235756, ENSG00000277670, RN7SKP247, ENSG00000234683,
ADGRL2, AL035706.1, SAMD13, DNASE2B, ENSG00000240520, GNG5, LINC01555, AC104169.1, LOC124900422, CLCA2, CLCA1, CLCA4-AS1, LOC100421468, LOC100421465, LINC01140, PKN2-AS1, RNU6-125P, AC099063.1, CAPNS1P1, ZNF644, HFM1, LPCAT2BP, GAPDHP46, SNORA66, ENSG00000229052,
BCAR3, MTATP6P13, ENSG00000250890, RN7SL440P, SLC44A3-AS1, ENSG00000230427, TLCD4, ENSG00000230434, NDUFS5P2, RN7SL831P, RPL7P9, DPYD-AS2, BX005019.1, MIR137HG, FRRS1, ENSG00000231996, LRRC39, MIR553, VCAM1, RPS20P6, LINC01307, RPSAP19, OLFM3, RNPC3, AMY2B,
SEPTIN2P1, AL355306.2, ENSG00000270342, ENSG00000270976, ENSG00000237460, ENSG00000224550, VAV3, SLC25A24, AL359258.2, STXBP3, GPSM2, ENSG00000237349, AL356488.2, SCARNA2, ENSG00000206832, GNAT2, SLC6A17-AS1, LOC124900436, ENSG00000237415, AL390195.2, ATP5PB, MIR4256, AL603832.1, NUTF2P4, AL390242.1,
RLIMP2, RPS19P2, LOC100421116, ENSG00000233730, VANGL1, NHLH2, ENSG00000214204, SLC22A15, LOC124904669, ENSG00000279513, TENT5C-DT, LOC124900444, RNA5SP56, PSMC1P12, RNU1-75P, HAO2, HAO2-IT1, GAPDHP74, ENSG00000235595, ENSG00000226443, LINC00622, ENSG00000215864, ENSG00000227205, PFN1P2, RNVU1-4,
H3P4, SRGAP2C, RUMY2, AC239800.2, ENSG00000227212, RNVU1-2A, ENSG00000234367, AC239860.4, NBPF25P, GPHRA, POLR3C, RNF115, ENSG00000289321, LOC101927468, RNVU1-22, RNVU1-3, ENSG00000225871, NBPF19, ENSG00000206828, LINC00869, H3C13, MTMR11, MRPS21, PRPF3, ENSG00000253047,
ARNT, ENSG00000229357, RN7SL444P, TDRKH, C2CD4D, THEM4, TCHHL1, RPTN, HRNR, LCE3E, LCEP3, LCE2D, LCE2C, LCE7A, SMCP, SPRR2B, LORICRIN, ENSG00000197364, RNU6-179P, NUP210L, CFAP141, RNU6-239P, PSMD8P1, ADAR, PYGO2,
ENSG00000271380, KRTCAP2, MTX1, ASH1L, ENSG00000271267, ENSG00000234937, ENSG00000237842, ETV3L, ETV3, ENSG00000284592, FCRL3-AS1, SMIM42, RPS10P8, AL138899.1, ENSG00000231434, IFI16, AIM2, OR10J7P, APCS, LOC124900450, VSIG8, ENSG00000279430, PIGM, ENSG00000234425, CD84,
PPIAP37, DEDD, MPZ, FCRLB, ATF6, AL596325.2, DDR2, LOC107985222, LOC127814295, RXRG, LRRC52-AS1, RPL21P27, ALDH9A1, AL451074.5, RPS3AP10, RPL4P2, CNN2P10, MAEL, CD247, ENSG00000227776, ADCY10, LOC107985453, RNU6-1310P, LOC101928565, XCL1,
Z99758.1, MRPS10P1, ISCUP1, GORAB-AS1, ENSG00000235303, FMO6P, FMO4, CYCSP53, PRRC2C, ENSG00000213060, PIGC, ENSG00000279061, ENSG00000289426, ENSG00000237317, RNU6-307P, RPS29P4, AL590723.1, ENSG00000273062, ENSG00000234041, LOC124900432, ENSG00000225711, RNU5F-2P, TOR1AIP1, AL353708.3, RPS24P5,
XPR1, ENSG00000225857, RNASEL, NMNAT2, COLGALT2, LOC100129573, RNF2, ENSG00000233583, HMCN1, PDC-AS1, AL096803.4, PLA2G4A, FDPSP1, ENSG00000235083, ENSG00000226486, ENSG00000232212, BRINP3, BRINP3-DT, ENSG00000271187, LINC01680, RGS1, LOC107985241, LOC100130137, LINC01031, AL357793.2,
CFHR4, ENSG00000235748, CRB1, AL136322.1, PTPRC, NR5A2, AC097065.2, RPL34P6, INAVA, MROH3P, TNNT2, LAD1, AC119427.1, CSRP1, ELF3, ENSG00000234678, AL691482.3, ARL8A, PPP1R12B, PRELP, LOC128031836, PIK3C2B, LRRN2, RBBP5, NUAK2,
LEMD1-AS1, LEMD1, RNU6-418P, ENSG00000286619, IL10, FCMR, C1orf116, ENSG00000234219, MIR29B2, MIR29C, AL022397.1, ST13P19, ENSG00000233455, ENSG00000283952, NTRAS, AC096637.1, LINC02608, AL360091.2, AL360091.1, ANGEL2, PROX1-AS1, AL450990.1, SPATA17-AS1, AL355526.1, TGFB2-OT1,
ENSG00000228536, RNA5SP76, IARS2, RPS15AP12, AC096644.3, RN7SL464P, HLX-AS1, ENSG00000267305, ENSG00000289880, AL359979.1, TP53BP2, ENSG00000288999, LOC102723834, AC099066.1, RNU6-1304P, SRP9, ENSG00000213032, RPS3AP7, ENSG00000177770, ENSG00000228548, AL451047.1, SNAP47, ENSG00000224566, AL353593.3, H2AC25,
MIR4666A, ENSG00000183929, LOC124900442, CCSAP, GALNT2, RPS24P4, LOC124904546, ENSG00000223393, SIPA1L2, RPS15P2, AL355472.2, AL161640.1, LINC01132, ENSG00000289377, GNG4, RNU6-968P, LGALS8, LGALS8-AS1, MTND2P27, MTND6P15, MTCYBP15, LOC105373220, ENSG00000224783, LOC105373223, FMN2,
GREM2, RNU5F-8P, WDR64, LOC100420879, ENSG00000224727, SPMIP3, AL645465.1, HNRNPU, ENSG00000272195, RNU1-132P, AL591848.3, ZNF670-ZNF695, ZNF670, ENSG00000290683, AL390728.5, NLRP3, ENSG00000196242, OR2G3, OR14L1, OR13G1, OR2M5, OR2T12, OR2T7, ENSG00000229703, ZMYND11,
RN7SL754P, ADARB2, ADARB2-AS1, AL355597.1, ENSG00000289427, AL355361.1, ENSG00000229672, AL513303.1, LINC02639, ENSG00000233117, MANCR, ENSG00000287023, AKR1C6P, AKR1C8, TUBAL3, NET1, LOC105376381, ENSG00000242147, IL15RA, PFKFB3, PFKFB3-AS1, ENSG00000289892, ENSG00000270811, KIN, ATP5F1C,
LINC00709, LINC02670, USP6NL, ENSG00000252438, MIR4480, RNA5SP300, ENSG00000203414, MCM10, PRPF18, FRMD4A, ENSG00000237470, ENSG00000232739, FTLP19, VIM-AS1, ENSG00000229190, TMEM236, MRC1, AC069023.1, CACNB2, ENSG00000240291, ARL5B, ENSG00000236960, LUZP4P1, MIR1915HG, AL359697.1,
RNU6-413P, ENSG00000223928, ENSG00000279029, ENSG00000289188, ARHGAP21, ENSG00000231976, PTCHD3, ENSG00000226016, MIR8086, LYZL1, LOC124902571, ENSG00000237936, RNU6-598P, ENSG00000241621, AL590068.1, ZNF438, RPS4XP11, ENSG00000234811, CCDC7, ENSG00000286409, ITGB1-DT, NRP1, ENSG00000223470, ELOBP4, CUL2,
RPL7P37, ENSG00000237970, ZNF248, ENSG00000235964, LINC00839, ZNF33B, ENSG00000230425, ENSG00000230565, AL353801.1, AL353801.3, CUBNP3, OR6D1P, OR13A1, RPL23AP61, BMS1P1, ENSG00000251079, ENSG00000290453, MAPK8, FAM170B-AS1, TMEM273, CHAT, ENSG00000231345, ASAH2B, AL589794.2, ENSG00000236944,
AC069079.1, ENSG00000289270, AC036101.1, NEFMP1, LOC124900300, MIR3924, RN7SKP196, MRLN, AL451049.1, LOC124902436, EGR2, ENSG00000289487, RNU6-543P, TATDN1P1, LINC02671, LOC100421870, LRRTM3, ENSG00000289325, DNAJC12, RNU6-523P, SIRT1, MYPN, ENSG00000233590, SLC25A16, ENSG00000214881,
ENSG00000270494, AL359844.1, KIFBP, HKDC1, ENSG00000235645, RPL5P26, LOC124902444, ENSG00000232142, CDH23-AS1, ENSG00000226701, AC091769.2, RN7SL840P, CFAP70, PPP3CB-AS1, ENSG00000279689, C10orf55, ZNF503-AS1, ENSG00000233313, AC010997.3, ZNF503, ZNF503-AS2, KCNMA1-AS1, AL731575.1, RNA5SP321, H2AZP5,
AL583852.1, PPIF, LINC02679, ENSG00000283101, MBL1P, ENSG00000279399, LINC00857, ENSG00000234382, ENSG00000232950, DYDC2, DYDC1, RNU6-478P, ENSG00000236606, BMPR1A, AC067750.1, AGAP11, BMS1P3, ENSG00000272508, ENSG00000231569, AL138767.2, AL138767.3, PTEN, ENSG00000275015, ANKRD22, MIR4679-2,
MIR4679-1, MTND5P42, ENSG00000232229, LOC124902479, RPS27P1, HECTD2-AS1, CPEB3, KIF11, EXOC6, ENSG00000234724, AL138759.1, CC2D2B, OPALIN, ENSG00000235677, ENSG00000232875, AL139241.1, MIR6507, RPL7P36, GOT1, GOT1-DT, BLOC1S2, OLMALINC, ENSG00000289301, AL133387.1, ENSG00000224302,
PSD, FBXL15, SUFU, ACTR1A, ARL3, ENSG00000278498, RPS15AP29, NT5C2, PCGF6, LOC102724351, SFR1, ITPRIP, SMNDC1, RN7SKP288, RPS6P15, ENSG00000288938, ACSL5, ENSG00000279315, RPS15AP30, AL592546.3, VWA2, ENSG00000229668, ABLIM1, LOC101927692, ENSG00000205433,
ENSG00000227096, VAX1, AL356419.1, MIR4681, LINC01153, FGFR2, ATE1, ENSG00000226864, ENSG00000273767, PLEKHA1, ARMS2, PSTK, ENSG00000270902, LINC02641, FAM53B, ENSG00000214807, AL731577.2, EDRF1-AS1, DHX32, RNU2-42P, C10orf90, CLRN3, ENSG00000285615, EBF3, AL139123.1,
LOC124900609, AL731769.1, SIRT3, ENSG00000285985, MIR4298, MIR483, RNU6-878P, ENSG00000206976, SSU72L1, OR51R1P, C11orf40, OR51A7, OR52E1, ENSG00000176752, BGLT3, OR51I2, OR52T1P, TRIM6, TRIM6-TRIM34, AC104389.5, OR52E6, OR52L1, ENSG00000270435, APBB1, OR6A2,
ZNF215, AC087280.2, ZNF214, NLRP14, AC104237.2, RNU6-943P, OR10A3, ENSG00000279391, ASCL3, WEE1, ZBED5-AS1, ENSG00000289976, ENSG00000270897, MIR6124, LINC00958, ENSG00000254670, ENSG00000254583, ENSG00000228901, LINC02683, RNA5SP332, ENSG00000254418, PSMA1, ENSG00000256206, MIR6073, SOX6,
LINC02729, TPH1, ENSG00000255254, TSG101, ENSG00000289499, MTHFD1LP1, MRGPRX2, NAV2, ENSG00000254894, RNA5SP337, LOC100131557, MIR8054, ENSG00000277803, LOC100533706, FIBIN, BDNF-AS, BDNF, MIR610, METTL15, ENSG00000271332, LINC02755, ENSG00000255288, AL122014.1, AL137804.1, DEPDC7,
C11orf91, ABTB2, ENSG00000255427, ENSG00000270491, AL133330.1, AL135934.1, IFTAP, ENSG00000254498, AC021713.1, RPL18P8, AC021723.2, ENSG00000255347, RNU6-365P, AC023442.2, AC068205.1, AC087521.4, ALKBH3, ENSG00000246250, ACCS, EXT2, ALX4, ENSG00000275725, LINC02704, PRDM11, LOC101928894,
ENSG00000255007, ENSG00000244313, AC127035.1, AMBRA1, AC090589.2, MTCH2, ENSG00000254780, OR4C5, NOX4P1, ENSG00000290402, OR4C48P, OR4C45, OR4S2, OR4V1P, OR5D15P, OR5D18, OR5F2P, OR5BN2P, OR5M3, ENSG00000284732, ENSG00000255485, SLC43A1, RPS4XP13, MED19, ENSG00000254853,
OR5BL1P, OR5B19P, ENSG00000233499, OR5B2, OR5B12, ENSG00000197254, ENSG00000289621, GLYATL2, GLYATL1, OR5A1, OR10V1, ENSG00000254952, ENSG00000279246, RNU6-1243P, ENSG00000289194, PLAAT4, LNCROPM, ENSG00000256280, OVOL1-AS1, AP001266.1, CFL1, CCDC85B, GAL3ST3, PACS1, B4GAT1-DT,
KDM2A, RN7SKP239, AIP, ENSG00000283257, ENSG00000227834, ENSG00000254902, AP002336.1, NADSYN1, RNA5SP342, XNDC1N, XNDC1N-ZNF705EP-ALG1L9P, FOLR1, RNU7-105P, RPL15P16, FCHSD2, LOC100419713, MRPL48, PAAF1, ENSG00000256098, ENSG00000254974, RN7SL239P, RPL31P46, SNORD15B, ENSG00000255280, AP003031.1,
AP002340.1, AP003119.1, NDUFC2, NDUFC2-KCTD14, RNU6-126P, ENSG00000288393, LINC02728, ENSG00000254747, MTND6P25, AP000793.1, LINC02734, AP000893.2, SNORA70E, ENSG00000254522, ENSG00000279900, LINC02951, ENSG00000255010, ENSG00000274004, ENSG00000254897, TMEM126B, ENSG00000288809, ENSG00000278989, AP003059.1, OR7E2P, HNRNPCP8,
LOC100420680, ENSG00000278929, GRM5-AS1, NOX4, ENSG00000279248, TRIM49D2, TRIM64, TUBAP2, ENSG00000280093, NDUFB11P1, RPS3AP42, ENSG00000255445, CEP295, SNORD6, SNORA32, SNORA1, SNORA25, ANKRD49, KDM4D, KDM4F, MTMR2, RNA5SP346, RNA5SP347, AP003715.1, CNTN5,
AP000942.2, BIRC3, LOC102723838, MMP20-AS1, MMP27, MMP10, ENSG00000276521, MTND2P26, ENSG00000270449, CASP4LP, ENSG00000254767, ENSG00000255336, AASDHPPT, KBTBD3, AP000766.1, ALKBH8, ENSG00000254702, C11orf65, POGLUT3, ENSG00000254730, ENSG00000289465, LOC124902752, ARHGAP20, AP003973.2, POU2AF2,
AP001781.1, ENSG00000254450, CFAP68, ENSG00000212397, RNU7-187P, ENSG00000257070, CLDN25, USP28, PAFAH1B2, ENSG00000254678, ENSG00000279586, FXYD2, JAML, ATP5MG, AP001267.1, ENSG00000285827, TTC36, COX7CP3, ENSG00000254621, USP2, ENSG00000255377, MIR100HG, HSPA8, LOC124900305, GRAMD1B,
OR10G6, OR10G8, OR8G5, OR8B3, OR8A1, RNA5SP352, MSANTD2, PUS3, ENSG00000254771, RNU4-86P, RN7SL351P, TIRAP, TIRAP-AS1, ENSG00000278215, MIR3167, LINC02098, RNU6-874P, ZBTB44, AP003486.1, RN7SL167P, GLB1L3, LINC02714, AC004765.1, ERC1, RPS4XP14,
ENSG00000151067, CACNA1C-AS4, AC005293.1, TEX52, ENSG00000227081, PRMT8, RNU6-174P, PARP11-AS1, ENSG00000256356, TIGAR, ENSG00000256748, ENSG00000272921, TNFRSF1A, COPS7A, AC125494.3, ENSG00000288814, C12orf57, RNU7-1, ENSG00000255977, ENSG00000255885, NECAP1, ZNF705A, AC092111.2, FAM86FP, ENSG00000256552,
CLEC6A, CLEC4D, RIMKLB, AC006581.1, PZP, ENSG00000291254, ENSG00000214776, LINC02470, CLEC12A, ENSG00000256155, KLRC3, KLRC1, ENSG00000256667, ENSG00000290537, MAGOHB, ENSG00000235930, TAS2R8, TAS2R9, PRR4, ENSG00000212127, TAS2R15P, PRH1-PRR4, TAS2R63P, AC244131.2, PRB2,
BORCS5, CREBL2, EMP1, LINC01559, LOC105369668, ENSG00000256346, WBP11, ERP27, PDE6H, RNU6-251P, DERA, MGST1, AC007528.1, RNU6-837P, MIR3974, PIK3C2G, PLCZ1, AC087242.1, AC092828.1, ENSG00000256663, ENSG00000205754, SPX, ENSG00000283582, AC053513.2, C2CD5,
ENSG00000250166, LINC02955, SOX5, DNAI7, ETFRF1, KRAS, LMNTD1, RN7SKP262, RASSF8, AC022509.5, ENSG00000255968, LOC124902904, AC009509.2, ENSG00000256378, PTHLH, AC022079.2, CCDC91, AC022081.1, AC012150.2, AC009318.2, AC009318.3, ENSG00000257599, RPL21P99, ENSG00000256176, ETFBKMT,
DNM1L, AC023158.2, ENSG00000257645, CPNE8, ENSG00000257718, ENSG00000270718, AC121334.3, ABCD2, ENSG00000257228, PDZRN4, LOC400026, TWF1, SSBL3P, PLEKHA8P1, ANO6, SLC38A2, SLC38A2-AS1, LOC124902923, AC008083.3, ENSG00000257924, ENSG00000257906, AC004241.3, ENSG00000280054, VDR, AC121338.2,
ATP6V1FP2, SENP1, PFKM, RPS10P20, OR8S1, ENSG00000257464, TMBIM6, ENSG00000242041, AQP2, MIR1293, ENSG00000271621, AC008121.2, SLC11A2, RPL35AP29, RNU6-199P, SCN8A, AC068987.3, RNU6-574P, NR4A1, OR7E47P, KRT89P, KRT6B, ENSG00000258120, ENSG00000257404, ENSG00000257389,
ENSG00000241146, HOXC11, SMUG1, MIR3198-2, GLYCAM1, AC079310.1, OR9K2, OR6C7P, ENSG00000257414, OR6C76, PSMB3P1, AC009779.5, AC073896.4, ANKRD52, ENSG00000257303, RNU7-40P, APOF, SNORD59A, RN7SL809P, ENSG00000285625, NEMP1, ENSG00000222210, RNU6-279P, ENSG00000257865, RPS3P6,
USP15, MIR6125, PPM1H, AC078814.1, RPL36AP41, AC079866.2, ENSG00000287618, OOEPP2, ENSG00000243024, ENSG00000288665, AC078962.3, ENSG00000280320, RPL7P39, RNU6ATAC42P, LEMD3, LOC124902953, AC026124.2, MSRB3, AC026124.1, LOC105369187, ENSG00000222744, RAB11AP2, MRPL40P1, LINC02408, AC078777.1,
AC008033.3, RPSAP12, ENSG00000256664, AC025423.4, CPM, RN7SL804P, FRS2, ENSG00000279551, ENSG00000257139, ENSG00000289283, PTPRR, TSPAN8, AC090116.1, AC090503.2, LINC02445, LOC100128674, ENSG00000257323, ENSG00000257998, KRR1, AC078820.1, LNCOG, SYT1, ENSG00000257894, PPP1R12A, AKIRIN1P1,
METTL25, CCDC59, AC089998.2, ENSG00000257296, LOC101059974, RASSF9, NTS, ZC3H11D, ENSG00000289384, AC024941.1, LOC105369887, ENSG00000270344, ENSG00000139323, POC1B-GALNT4, AC084365.1, DCN, LINC02404, LINC01619, EEA1, ENSG00000257345, PLXNC1, MIR3685, ENSG00000241556, PGAM1P5, LINC02410

Transcription factor: ONECUT2 (one cut homeobox 2)
